regulation of DNA-templated transcription in response to stress
Homo sapiens, Harmonizome dataset GO Biological Process Annotations 2023

Modulation of the frequency, rate or extent of transcription from a DNA template as a result of a stimulus indicating the organism is under stress. The stress is usually, but not necessarily, exogenous (e.g. temperature, humidity, ionizing radiation). (Gene Ontology, GO_0043620)

Link: http://amigo.geneontology.org/amigo/term/GO_0043620
Set type: biological process
Association: gene-biological process associations from curated gene annotations
Measurement: association by literature curation

Genes (8):
- BCLAF1 (BCL2 associated transcription factor 1)
- DDIT3 (DNA damage inducible transcript 3)
- MUC1 (mucin 1, cell surface associated)
- RELA (RELA proto-oncogene, NF-kB subunit)
- RGS14 (regulator of G protein signaling 14)
- RPS6KA1 (ribosomal protein S6 kinase A1)
- RPS6KA3 (ribosomal protein S6 kinase A3)
- TCIM (transcriptional and immune response regulator)
